# hsa-miR-2115-3p

Organism: Homo sapiens
Source: ENCORI (starBase), predicted sites supported by Argonaute CLIP-seq

Targets (571):
COPB1 SMG1 CAMK2D RAB11FIP2 RBM17 CYB5B ATRX NOL8 SH3BP2 ITPRID2 SCYL2 SLC39A11 ZBTB10 ZYG11B AHNAK SOX5 MAP1B NADK2 TRAK1 ADAM22 ACTG1 LETMD1 DNAJB14 GYG1 TMEM170A
KIF5B ZNF652 RNF11 TMX1 RAB1A CTTNBP2NL SAMHD1 NUS1 LTN1 POLR2K ZDHHC5 STX12 ZBTB18 RHOB WDR26 ATP2B1 COL15A1 VPS35 SEC31A ATP2B4 AGO1 PPP1R3D CARD8 TENT4B VBP1
PDCD5 MOB1B SP1 NOL4L PAPOLA FOXA2 INSR NEBL OSBPL11 LMBR1 MTMR12 PMP22 FYCO1 ENDOD1 AC048338.2 GRB7 EPAS1 IRGQ FOXO3 BRI3BP ZCCHC17 EMP1 MSANTD4 PSMD5 RAB3D
PM20D2 GLG1 PSMD12 RRAS2 UBR5 MED13L NR4A1 PIGC RAD21 RAB12 ACER3 CCDC25 LIN7C CASK ZMYM4 FYTTD1 DIPK2A RNF114 FOXP1 CREBBP ZNF24 MFSD1 SHPRH SELENOI SLC6A6
MTUS1 POLR2M CHD1 ALCAM ERLIN1 RAB3GAP1 TGOLN2 PABPC4L CCDC149 RAB3B PHLDB2 NFIA ONECUT2 CPNE3 ZSCAN32 PFN2 ARL6IP1 IL17RD DUSP6 PLAU QKI GNS ADIPOR2 RBM38 SLC8A1
SRPRA PLEKHM3 EDEM3 PHACTR2 ATP13A3 GFRA1 DR1 DDX3X SLC1A3 SETD2 RMND5A TNPO1 TIMM8A SMAD2 KIAA0232 SESTD1 PROSER3 POU3F2 MEMO1 SLC25A40 BNIP2 AC098850.3 TIPRL UTRN ANKRD28
CTNND2 ZNF746 TRIM33 RNF141 QSER1 RBM27 PCNX1 NUP153 EIF4E ATP5MG CPSF7 RAC1 PLD1 CASP7 DIDO1 AGO2 DNAJB1 IFT80 TUFT1 NCAM1 SEPTIN2 POC1B-GALNT4 RUNX1 GATAD2B MAPKAP1
ZNF207 TTC8 COG5 STAG2 IRF1 CHST14 FBXO7 FOXN2 TCF4 ANKRD33B DHX15 TBL1XR1 DHX36 TUBA1A PLXNA2 ADRA2A PCNP C8orf33 CREBRF OGT PDS5A CDYL ABHD2 TTC3 FZD4
GLRB ZFAND5 SDHAF4 RCHY1 CCT4 TLCD4 PTPRE ZRANB2 ARFGEF2 THRB CDYL2 FAM199X WSB1 HACD3 ELMOD1 CLDN12 NSD1 DMTF1 IFRD1 ZNF507 TM4SF1 RASSF8 USP9X GCOM1 SDCBP
TTLL7 NUP50 EIF2AK2 GOLGA4 BICD1 CASZ1 VANGL1 ERCC6 PIM2 MMD TMEM178B IKZF2 CLPX GABPB2 ZNF460 RAB28 LNPEP SLC2A13 LRP12 DDX20 IPO7 ZDBF2 C11orf87 SERP1 MAX
TNFRSF21 DST ATP8A1 ETV5 CNBP CBX5 NFIB MTRR TANC1 DAZAP2 CCNYL1 CEP85L DYNC1LI2 DPH7 MYT1L TMED2 SLC38A2 RAB7A TAF13 GPATCH2L SLC5A3 BCORL1 SYNCRIP TMX4 PRKCA
MEX3A ACD TMEM64 NFAT5 USP14 ZNF638 ACTN4 CLSTN2 ARCN1 CUX1 RALGAPA1 STX7 AP001931.2 GPHN UBA6 TP53INP2 GIGYF2 ADD3 HMGCS1 GPRASP1 FAM217B CALM3 NAA25 PRPF40A P3H2
TRAF3 YTHDF1 SELENOW FAM91A1 PIK3C2A PPARA PDE4B MSL2 TOP2B CCN2 UBE2K RB1 TBC1D9 FGF2 RIMOC1 ACADM ANKLE2 INO80C UQCR11 TMEM35B ATG4C ARNT2 EPS15 VEGFA ITGAV
BNIP3L SCAF8 AC011511.4 GOLGA3 RPS6KC1 ANP32A PRKCB PDE4DIP CTNND1 EDNRA RRAGB DICER1 MAPKAPK5 LCOR PEG10 NUFIP2 PNISR TFAM UGGT1 FBXL4 GTF2E1 BRD1 HELLS OSTC PIGM
SLC44A5 LMO7 SERTM1 GCC2 USP47 EDRF1 HIPK1 TTN CHIC2 FADD TLR10 DDI2 HELZ ADA2 MTDH AKAP12 NR4A2 APH1B LARP4B GNB4 CELF2 SRPK1 PGM2L1 SYT1 ATF3
P4HA1 ACTR3 KPNB1 ARPC4 SSR1 PTGFRN DCBLD2 ANKRD49 CDC123 CHRM2 SKAP2 TMEM185B FBXL3 HNRNPH2 TWIST1 AC114490.1 TENM3 CCNT2 RHOA IBTK KDELR1 EIF1AX MCL1 AC018523.2 DDX6
RAB4A FAM120C JAG1 PRKAR1A HS2ST1 CDV3 ATPAF1 SCN3B RAD23B MINDY2 FCF1 PBX1 HOXD13 SIPA1L2 PKP4 ZNF197 DAB2 AGO4 LIPA KLF9 ATP11A PAN3 MTHFD2 DCTN6 NCKAP1
IPO9 ADCY2 RIMKLB HMGB2 ANAPC5 DIABLO FAM168B POGK MGA COA5 CCNE2 RNF149 RAB14 AGL ZMAT3 RBM3 ZNF202 CYSTM1 AC048338.1 UHMK1 EIF2S2 PRP4K KIF1B EDIL3 GPM6A
COX7C TSPAN9 BRWD1 KANK2 ZNF451 ZNF664 SHCBP1 MET CCDC144A BCAS1 GOT1 MXD1 STRN3 LAMC1 RNF145 COL4A3 RSRC2 MAP2 FZD3 VMA21 ADSS2 ICE2 NR3C1 BRWD3 E2F7
CA12 RRP15 SEL1L PABIR2 TPI1 VAPB LNPK PIKFYVE CLCN5 YWHAB TMEM268 CASQ2 DAG1 ARRDC3 CALCRL MOB3B SMAD3 TRAPPC8 KCNJ3 FAT3 HERC4 NIPSNAP1 FKBP9 GPR176 SRGAP3
ACSL3 MYO6 DNER YIPF4 ECT2 ZNF689 RBM39 MAPK1 PDIK1L ZNF148 RMP64 ADAMTS5 KCTD15 TSPAN3 SLC7A2 SPRED1 NAV2 MDM4 RAB18 SLC3A2 CORO1C PLEKHB2 CALM1 HSP90B1 SND1
CTNNAL1 CPOX PDPK1 SAMTOR PDE3A CAV2 CAPRIN1 HACE1 ZNF503 C2orf68 GALNT4 LRRC58 MFSD6 ASB7 TATDN3 TCEAL8 EIF4A2 OTUD3 RBMS1 ANKRD46 NCBP3 ZNF621 SYT4 TNS3 SLC4A10
VAMP3 ARFGEF3 STAU1 RORA ZC3H12C ZFC3H1 ENSA TRIM44 PURB FLRT2 RDH11 RAVER1 NEURL1B CELF1 KMT2C ZNF362 SPOCK1 SLC7A1 CHD2 MFAP3 KCTD12
